Leukocyte immunoglobulin-like receptor subfamily B member 1 (LILRB1)
Therapeutic Target Database, clinical trial target

Gene: LILRB1
Synonyms: LIR-1; Leukocyte immunoglobulin-like receptor 1; CD85 antigen-like family member J; Immunoglobulin-like transcript 2; ILT-2; Monocyte/macrophage immunoglobulin-like receptor 7; MIR-7; CD85j
Function: Receptor for class I MHC antigens. Recognizes a broad spectrum of HLA-A, HLA-B, HLA-C, HLA-G and HLA-F alleles (PubMed:16455647, PubMed:28636952). Receptor for H301/UL18, a human cytomegalovirus class I MHC homolog. Ligand binding results in inhibitory signals and down-regulation of the immune response. Engagement of LILRB1 present on natural killer cells or T-cells by class I MHC molecules protects the target cells from lysis. Interaction with HLA-B or HLA-E leads to inhibition of FCER1A signaling and serotonin release. Inhibits FCGR1A-mediated phosphorylation of cellular proteins and mobilization of intracellular calcium ions (PubMed:11907092, PubMed:9285411, PubMed:9842885). Recognizes HLA-G in complex with B2M/beta-2 microglobulin and a nonamer self-peptide (PubMed:16455647). Upon interaction with peptide-bound HLA-G-B2M complex, triggers secretion of growth-promoting factors by decidual NK cells (PubMed:29262349, PubMed:19304799). Reprograms B cells toward an immune suppressive phenotype (PubMed:24453251). {ECO:0000269|PubMed:11907092, ECO:0000269|PubMed:16455647, ECO:0000269|PubMed:19304799, ECO:0000269|PubMed:24453251, ECO:0000269|PubMed:28636952, ECO:0000269|PubMed:29262349, ECO:0000269|PubMed:9285411, ECO:0000269|PubMed:9842885}.

Drugs by highest clinical status
Phase 2: NGM707
Phase 1: SAR444881
